Organism: Gallus gallus
Source: Gene Ontology annotations
Aspect: biological process
Evidence codes: IBA biological aspect of ancestor; IEA electronic annotation; ISS sequence or structural similarity

Genes annotated directly (6):
- DMC1 (DNA meiotic recombinase 1): involved in, IEA; IBA
- C1orf146 (C1orf146 homolog): involved in, IBA; IEA
- TRIP13 (thyroid hormone receptor interactor 13): involved in, IBA; IEA; ISS
- TEX11 (testis expressed 11): involved in, IBA; IEA
- SYCE3 (synaptonemal complex central element protein 3): involved in, IEA; IBA
- RAD51 (RAD51 recombinase): involved in, IBA; IEA

Genes annotated directly: involved in, IEA (6):
A0A8V0XNL9, MND1, PSMC3IP, RNF212, SHOC1, SYCP1

Genes annotated directly: involved in, IBA (7):
- CNTD1 (cyclin N-terminal domain containing 1)
- RAD51C (RAD51 paralog C)
- RAD51D (RAD51 paralog D)
- RAD54B (RAD54 homolog B (S. cerevisiae))
- RAD54L (RAD54-like (S. cerevisiae))
- SGF29 (SAGA complex associated factor 29)
- SPO11 (SPO11, initiator of meiotic double stranded breaks)

Further genes annotated to more specific terms (20):
A0A8V0XL70 A0A8V1A9M9 BRCA2 BRIP1 CENPS CENPX EME1 EME2 ERCC4 FANCD2 FANCM FIGNL1 FIRRM HSF2BP NAIF1 RMI1 SLX4 SNRNP200 TOP2A TOP2B

GO term: reciprocal meiotic recombination
The cell cycle process in which double strand breaks are formed and repaired through a single or double Holliday junction intermediate. This results in the equal exchange of genetic material between non-sister chromatids in a pair of homologous chromosomes. These reciprocal recombinant products ensure the proper segregation of homologous chromosomes during meiosis I and create genetic diversity.
Identifier: GO:0007131
Synonyms: gene conversion with reciprocal crossover
Parent terms: is a reciprocal homologous recombination; is a meiotic cell cycle process; part of meiosis I
Child terms with annotated genes: meiotic joint molecule formation (1); resolution of meiotic recombination intermediates (13); meiotic DNA double-strand break processing involved in reciprocal meiotic recombination (1); meiotic strand invasion involved in reciprocal meiotic recombination (1); chiasma assembly (2); double-strand break repair involved in meiotic recombination (8)
